# (3R)-hydroxyacyl-[acyl-carrier-protein] dehydratase activity

Organism: Macaca mulatta
Source: Gene Ontology annotations
Aspect: molecular function
Evidence codes: IBA biological aspect of ancestor; IEA electronic annotation

Catalysis of the reaction: a (3R)-hydroxyacyl-[acyl-carrier-protein] = a (2E)-enoyl-[acyl-carrier-protein] + H2O.

Genes annotated directly (2):
- FASN (fatty acid synthase): enables, IEA
- RPP14 (ribonuclease P/MRP subunit p14): enables, IBA; IEA

Identifier: GO:0019171
Synonyms: 3-hydroxyacyl-[acyl-carrier protein] dehydratase activity; 3-hydroxyacyl-ACP dehydratase activity
Parent terms: is a hydro-lyase activity
